regulation of systemic arterial blood pressure by ischemic conditions
Mus musculus, Gene Ontology annotations

The process that modulates blood pressure by the detection of carbon dioxide levels in the brain stem. Increased levels activate the sympathetic vasoconstrictor mechanism increasing the force with which blood flows through the circulatory system.

Identifier: GO:0001980
Synonyms: ischemic regulation of systemic arterial blood pressure
Parent terms: is a nervous system process involved in regulation of systemic arterial blood pressure
Child terms with annotated genes: vasoconstriction of artery involved in ischemic response to lowering of systemic arterial blood pressure (1)
Aspect: biological process
Evidence codes: IMP mutant phenotype

Genes annotated directly (1):
- Tnni3 (troponin I, cardiac 3): acts upstream of or within, IMP PMID:11158984

Further genes annotated to more specific terms (1):
Manf
